Transcription factor: TPRX1 (tetrapeptide repeat homeobox 1)
Species: Homo sapiens
Database: ChEA3, Enrichr query co-occurrence library
Content: the 300 genes that most often appear with the factor in gene lists submitted for enrichment analysis

Co-occurring genes (297):
CCNA1, NOL6, CXCL10, MUC5B, DLEC1, TRPM2, C1QTNF1, MUC16, PLEC, MUC4, ALPG, FGFR1, PLPPR3, NAPSA, CDH23, EGR1, LOXL2, DUXA, PDE4DIP, CACNA1A, KLK6, KLF17, TINAGL1, SLC34A2, HNF1A,
FCGBP, NEURL1, VSIG2, CPAMD8, ZSCAN5B, SMIM29, PTP4A3, ROS1, KRT8, SOAT2, DNAH17, GDF15, NR4A2, HOOK2, PTPRH, MUC6, OBSCN, NEFM, CYP2A7, LRP1B, LHFPL3, KMT2C, S100G, SBDS, SGK1,
DDIT3, LRIG1, F2, PRAMEF12, PXDN, SLC6A2, PKN1, HAVCR1, LOXHD1, ALPP, ZSCAN4, ZNF296, RGS18, NCOA3, TTN, COL20A1, MAFB, GP6, PRDM1, AURKB, RUNX1, POLR2D, LIN28A, KLF4, FLT3,
HOOK3, ENTHD1, DPPA2, IER3, TRIM48, PRAMEF2, PRAMEF4, PDPK1, NCKAP5, CPA4, IL6, SLC2A3, POLR1G, ITGAM, DPEP1, DCX, LGALS12, DDIT4, GATA6, CFAP74, ZNF208, SERPINB8, PCLO, ALOX5, RFPL4A,
SERTAD3, DMD, EPPK1, PIEZO2, PAEP, RFPL1, PSG4, ZIM3, KASH5, CENPF, CUBN, IGSF3, TCHH, AQP7, DMTF1, FZR1, JPH3, PLXNC1, TET1, ARHGEF15, DLX3, FADS1, CELSR1, C3, FGF8,
TSPEAR, DNAH3, ZNF280A, PDE11A, HNF4A, CUX2, CTBP2, SLC8A2, CD22, PGPEP1L, CDHR5, CRISPLD2, AKAP12, GRIN2A, CACNA1H, ZNF679, TRIM51, TRIM49, CTDSP2, CDKN1A, NKD2, GYPA, SLC17A7, CYP21A2, PLXDC2,
JAG1, LHX8, CEBPA, TH, MMP25, MBD3L2, TKTL1, GGT1, P2RX5, GFAP, H3C3, H2BC3, EDN1, MAT1A, NELL2, ABCB1, DMRT2, ZNF681, LEUTX, PRAMEF1, DHX15, MRLN, MRTFA, ADAMTSL1, MELTF,
FAM151A, OTOF, KIT, TRIM54, TRH, ACAN, PCDHB16, HYAL1, PMEL, ZNF750, IGFBP3, PHOSPHO1, LRG1, DNAH10, ZNF577, KHDC1L, KCNJ12, TNS1, NEB, RBPJL, CPNE1, TRAF3, FGFR3, BHLHE40, MUC2,
RYR1, KNDC1, TPPP3, PCDH15, DOT1L, SLC16A6, HDAC9, OSER1, F2RL1, MYC, SVIL, CD74, RFPL4B, ZNF266, ZNF717, GZMM, PTGIR, BMP2, CHRNA4, LMNA, PRAMEF6, CCND2, KIRREL2, MAGEB2, MDM2,
GNPDA1, FASN, FOS, SLC28A3, PKHD1L1, TNXB, TP53, RNF213, ZNF350, ZNF100, PSG5, TRIM49B, CYP2W1, TEX19, A4GALT, NGEF, FMO4, CHD6, HECA, ABCA1, SEMA3C, HTR5A, PDGFRA, CNTN4, DHX8,
MLF2, SULT2A1, LENG8, NLRP2, RELB, NLRP5, ATP1A3, KCNH4, LAMA4, ABCA13, GATA4, ST8SIA5, DKK1, PRLHR, CXCL8, FBXW10B, IGFN1, MUC12, ZNF85, OR10J1, HSD17B14, ALPK2, CREBBP, BBC3, LAMC2,
RGS16, BANK1, VCAM1, PRDM13, FLT1, BRDT, TBX3, PLBD1, NFE2L3, SOX6, PLA2G4C, MAGEL2, ITGAL, UNC5D, MTUS1, CDH11, SLC5A5, COL12A1, MAGEE2, POPDC1, MYPN, ARID5B
